# polysaccharide binding

Organism: Candida dubliniensis CD36
Source: Gene Ontology annotations
Aspect: molecular function
Evidence codes: IEA electronic annotation

Binding to a polysaccharide, a polymer of many (typically more than 10) monosaccharide residues linked glycosidically.

Genes annotated directly (1):
- ENG1 (endo-1,3(4)-beta-glucanase): enables, IEA

Identifier: GO:0030247
Parent terms: is a carbohydrate binding
